Organism: Homo sapiens
Source: miEAA, miRTarBase mature

microRNAs (1):
- hsa-miR-93-3p

microRNA set: NFKBIL1
